Organism: Homo sapiens
Source: Probes & Drugs

Targets (13):
- CDK4 (cyclin dependent kinase 4): biochemical pActivity 4.74
- CDK5R1 (cyclin dependent kinase 5 regulatory subunit 1): biochemical pActivity 4.76
- GSK3B (glycogen synthase kinase 3 beta): biochemical pActivity 9.02
- CDK1 (cyclin dependent kinase 1): biochemical pActivity 4.87
- CCND1 (cyclin D1): biochemical pActivity 4.74
- CDK2 (cyclin dependent kinase 2): biochemical pActivity 4.95
- CDK9 (cyclin dependent kinase 9): biochemical pActivity 5.27
- CCND3 (cyclin D3): biochemical pActivity 4.94
- CDK3 (cyclin dependent kinase 3): biochemical pActivity 4.6
- CDK5 (cyclin dependent kinase 5): biochemical pActivity 4.76
- CCNT1 (cyclin T1): biochemical pActivity 5.27
- CDK6 (cyclin dependent kinase 6): biochemical pActivity 4.94
- CCNB1 (cyclin B1): biochemical pActivity 4.87

Compound: PD081771
